# caudal regression syndrome

Organism: Xenopus tropicalis
Source: Alliance of Genome Resources disease annotations
Evidence codes: IEA electronic annotation

A physical disorder that is characterized by impairment of the development of the lower half of the body.

Associated genes (1):
- zbtb16 (zinc finger and BTB domain containing 16): implicated via orthology, IEA based on Zbtb16 (Rno)

Identifier: DOID:0080700
Synonyms: agenesis of sacrum; caudal dysgenesis syndrome; caudal dysplasia sequence; caudal regression sequence; Hypoplasia of sacrum; Lumbosacral agenesis
Parent terms: is a physical disorder; is a meningocele; is a Multiple Abnormalities
